HPO Gene-Disease Associations
Organism: Homo sapiens
Source: Harmonizome
Phenotype-causing gene mutations of human phenotypes from disease knowledgebases

## severe short-limb dwarfism
Genes: GDF5

## cystic renal dysplasia
Genes: BMPER, JAM3, NEK8, TBC1D24

## bracket epiphyses of the 5th finger
Bracket epiphysis refers to an abnormality in which the epiphysis surrounds a phalangeal bone, having a bracket-like form and reaching from the proximal side of a phalanx to the distal side. (Human Phenotype Ontology, HP_0009383)
Genes: BMP2, BMPR1B, GDF5

## abnormality of natural killer cells
An anomaly of the natural killer cell, which is a lymphocyte that can spontaneously kill a variety of target cells without prior antigenic activation via germline encoded activation receptors and also regulate immune responses via cytokine release and direct contact with other cells. (Human Phenotype Ontology, HP_0012176)
Genes: GATA2, SH2D1A, STXBP2, UNC13D, WIPF1

## increased corneal thickness
A increased anteroposterior thickness of the cornea. (Human Phenotype Ontology, HP_0011487)
Genes: CHRDL1, DCN

## cutaneous syndactyly of toes
A soft tissue continuity in the anteroposterior axis between adjacent foot digits that involves at least half of the proximodistal length of one of the two involved digits; or, a soft tissue continuity in the A/P axis between two digits of the foot that does not meet the prior objective criteria. (Human Phenotype Ontology, HP_0010621)
Genes: GJA1, MYH8, NOG, NECTIN1, NECTIN4

## elevated urinary epinephrine
An increased concentration of adrenaline in the urine. (Human Phenotype Ontology, HP_0003639)
Genes: RET

## short proximal phalanx of thumb
Hypoplastic (short) proximal phalanx of the thumb. In contrast to the proximal phalanges of the digits 2-5, the proximal phalanx of the thumb is embryologically equivalent to the middle phalanges of the other digits, whereas the first metacarpal is embryologically of phalangeal origin and as such equivalent to the proximal phalanges of the other digits. (Human Phenotype Ontology, HP_0009638)
Genes: IHH

## lateral displacement of patellae
Genes: RAB23

## vitamin b6 deficiency
Genes: TTR

## aplasia/hypoplasia of the gallbladder
Absence or underdevelopment of the gallbladder. (Human Phenotype Ontology, HP_0011466)
Genes: RFX6

## long eyebrows
Increased length of the hairs of the eyebrows. (Human Phenotype Ontology, HP_0004523)
Genes: MAN1B1

## temporal hypotrichosis
Reduced or lacking hair growth in the temporal region (i.e., around the temples on the side of the skull). (Human Phenotype Ontology, HP_0004524)
Genes: KRT85

## aplasia/hypoplasia of the 3rd toe
Genes: SALL1

## autosomal dominant inheritance with maternal imprinting
A type of autosomal dominant inheritance involving a gene that is imprinted with maternal silencing. (Human Phenotype Ontology, HP_0012275)
Genes: KANK1

## anterior wedging of l2
An abnormality of the shape of the lumbar vertebra L2 such that it is wedge-shaped (narrow towards the front). (Human Phenotype Ontology, HP_0011941)
Genes: ARSB

## ovarian papillary adenocarcinoma
The presence of a papillary adenocarcinoma of the ovary. (Human Phenotype Ontology, HP_0006774)
Genes: AKT1, CDH1, CTNNB1, PRKN, PIK3CA

## intercostal muscle weakness
Lack of strength of the intercostal muscles, i.e., of the muscle groups running along the ribs that create and move the chest wall. (Human Phenotype Ontology, HP_0004878)
Genes: TRPV4

## paradoxical increased cortisol secretion on dexamethasone suppression test
Genes: PDE11A, PRKAR1A

## decreased number of small peripheral myelinated nerve fibers
Genes: NTRK1

## triangular shaped phalanges of the 5th finger
Triangular shaped phalanges of the 5th (little) finger. A triangular or so called delta shaped phalanx is a typical result after a bracket epiphysis of the affected phalanx. (Human Phenotype Ontology, HP_0009378)
Genes: BMP2, BMPR1B, GDF5

## aplasia/hypoplasia of the 3rd finger
A small/hypoplastic or absent/aplastic 3rd (middle) finger. (Human Phenotype Ontology, HP_0009318)
Genes: COL2A1, GDF5

## decreased serum estradiol
Genes: CTDP1

## focal white matter lesions
Genes: RNASET2, TSC1

## increased csf interferon alpha
Increased concentration of interferon alpha in the cerebrospinal fluid (CSF). (Human Phenotype Ontology, HP_0009709)
Genes: TREX1

## 1-5 finger complete cutaneous syndactyly
Genes: LMBR1

## loss of gluteal subcutaneous adipose tissue
Loss (reduction of previously present) of subcutaneous adipose tissue in the gluteal region. (Human Phenotype Ontology, HP_0009017)
Genes: PPARG, PPP1R3A

## unilateral cleft palate
Genes: SUMO1

## absent sternal ossification
Lack of formation of mineralized bony tissue of the sternum. (Human Phenotype Ontology, HP_0006628)
Genes: FIG4, ORC1, ORC6, SOX9

## proximal femoral epiphysiolysis
Slipped capital femoral epiphysis is defined as a posterior and inferior slippage of the proximal epiphysis of the femur onto the metaphysis (femoral neck), occurring through the physeal plate during the early adolescent growth spurt. (Human Phenotype Ontology, HP_0006461)
Genes: PCNT, RET, SBDS

